Organism: Homo sapiens
Source: Harmonizome dataset HuBMAP ASCT+B Augmented with RNA-seq Coexpression
Set type: cell type
Association: gene-cell type associations from curated genetic association studies
Measurement: association by various assays and literature curation

Genes (17):
SIGLEC1 CD68 FCER1G FCGR3A FOLR2 MPEG1 CSF1R MS4A4A MS4A7 MS4A6A CD14 C1QA VSIG4 C1QC TYROBP C1QB CLEC10A

Gene set: Heart_CT1_macrophage
